# Rotavirus A VP3 (gene: VP3)

Organism: Homo sapiens
Source: Enrichr library Virus-Host PPI P-HIPSTer 2020
Set type: human proteins that interact, or are predicted to interact, with a virus or viral protein
Resource: http://phipster.org/

Genes (22):
- ATM (ATM serine/threonine kinase)
- BAG3 (BAG cochaperone 3)
- BRCA1 (BRCA1 DNA repair associated)
- CD8A (CD8 subunit alpha)
- CTNNB1 (catenin beta 1)
- ELAVL1 (ELAV like RNA binding protein 1)
- FN1 (fibronectin 1)
- GRB2 (growth factor receptor bound protein 2)
- HSPA5 (heat shock protein family A (Hsp70) member 5)
- MDM2 (MDM2 proto-oncogene)
- SFN (stratifin)
- SRC (SRC proto-oncogene, non-receptor tyrosine kinase)
- STAT1 (signal transducer and activator of transcription 1)
- STAT3 (signal transducer and activator of transcription 3)
- TERF1 (telomeric repeat binding factor 1)
- TERF2 (telomeric repeat binding factor 2)
- YWHAB (tyrosine 3-monooxygenase/tryptophan 5-monooxygenase activation protein beta)
- YWHAE (tyrosine 3-monooxygenase/tryptophan 5-monooxygenase activation protein epsilon)
- YWHAG (tyrosine 3-monooxygenase/tryptophan 5-monooxygenase activation protein gamma)
- YWHAH (tyrosine 3-monooxygenase/tryptophan 5-monooxygenase activation protein eta)
- YWHAQ (tyrosine 3-monooxygenase/tryptophan 5-monooxygenase activation protein theta)
- YWHAZ (tyrosine 3-monooxygenase/tryptophan 5-monooxygenase activation protein zeta)
